Gene list: GOBP_PYRIMIDINE_RIBONUCLEOTIDE_METABOLIC_PROCESS
Species: Homo sapiens
Database: MSigDB 2026.2.Hs, GO biological process
Description: pyrimidine ribonucleotide metabolic process
Exact source: GO:0009218

Members (35):
AK3, AK5, AK9, CAD, CDA, CMPK1, CTPS1, CTPS2, DCK, DHODH, DPYD, DPYS, ENTPD4, ENTPD5, ENTPD6, ENTPD7, NME1, NME2, NME3, NME4, NME5, NME6, NME7, NME9, NT5C,
NT5C3A, NT5M, UCK1, UCK2, UCKL1, UMPS, UPB1, UPP1, UPP2, UPRT
